# ps6

Organism: Homo sapiens
Source: Harmonizome dataset GeneRIF Biological Term Annotations
Set type: biological term
Association: gene-biological term associations from literature-supported statements describing functions of genes
Measurement: association by literature curation

Genes (8):
AKT1 AKT2 BRAF MIRLET7B MIRLET7G PTEN RPS6 RPS6KB1
